Organism: Homo sapiens
Source: Probes & Drugs

Targets (10):
- CYP1A2 (cytochrome P450 family 1 subfamily A member 2): biochemical pActivity 7.1
- CYP2C19 (cytochrome P450 family 2 subfamily C member 19): biochemical pActivity 5.2
- CYP2D6 (cytochrome P450 family 2 subfamily D member 6 (gene/pseudogene)): biochemical pActivity 4.9
- ESR1 (estrogen receptor 1): biochemical pActivity 5.85
- LEF: biochemical pActivity 4.5
- LMNA (lamin A/C): biochemical pActivity 4.85
- MAPK1 (mitogen-activated protein kinase 1): biochemical pActivity 4.4
- NR1H2 (nuclear receptor subfamily 1 group H member 2): biochemical pActivity 4.18
- SMN1 (survival of motor neuron 1, telomeric): biochemical pActivity 5.6
- TSHR (thyroid stimulating hormone receptor): biochemical pActivity 6.9

Compound: BUTYLPARABEN
